# THYN1 (thymocyte nuclear protein 1)

Organism: Homo sapiens
Source: ChEA3 tissue library, heart
Content: genes co-expressed with the factor in samples of this tissue

Co-expressed genes (300):
SPAG7, ZNF34, INTS9, MAGOH, SPIN2B, SHLD1, ZCWPW1, LAMTOR2, PSME1, LRRC23, SLC25A3, NOP10, UQCR10, RNF25, UBE2M, MLH1, MRPS22, CTNNBL1, LY86, PSMB7, MRPS15, UFSP2, IFT27, ZFYVE21, ING4,
FAM149A, MTMR14, DPEP2, KAT5, VBP1, RP11-343C2.11, KHK, GET3, DNAJA2, ZNF622, RNF130, WASHC3, PMF1-BGLAP, BOLA3, RPGRIP1, COX7A2, RBM34, ZNF696, CRYZ, EFHB, MPL, SPMIP6, MAT2B, DDX24, CCDC47,
HCST, HDDC2, KLHDC9, AIFM1, HEXIM2, TSNAXIP1, EAF2, PRRG2, CCDC61, RNASEH2B, MTIF3, VDAC3, DHRS12, PEX3, COP1, RP5-874C20.8, AFMID, ZNF18, AIMP1, TTC21A, NSMCE2, COX7A1, TRMT61B, PARD6A, EIF1,
PRDX5, C1orf54, PRIMPOL, CCDC167, ENPP5, IMP4, TRAPPC13, UQCRC1, PTCD3, RAD51C, RWDD3, SUGP1, DCPS, GLT1D1, U2AF1L4, ZNF879, CD247, CD81, PLA2G4B, ZHX1-C8orf76, MRPL39, MAEL, NCAPH2, ZFP69, CDK5RAP1,
ZNF2, NPM2, ASIC4, CD3E, BLVRA, ZMYND15, CCDC9, BECN1, PNPLA4, MRPL47, DCAF6, ZIM2, ACAD11, RP11-793H13.10, CNTN2, STOML2, NUDT6, KIF17, HELQ, SLC4A1AP, SNRPD2, CATSPER3, PFN4, RTF2, MPP1,
GLMN, ZNF222, TSLIG2, LRP5L, CHURC1, LRRC34, STX4, ZNF76, IL34, MAP7D1, GTF3C6, NHEJ1, SKAP1, CEACAM21, ZBTB17, PDE6B, GPX4, C10orf95, ETFDH, KIF19, FAM81B, TPRKB, PEX11G, ZNF653, RP11-1012A1.4,
INO80B, TREM2, MRPL53, TSKS, LYG1, TYROBP, TBC1D10C, CREB3L4, PRCC, ZNF182, CHURC1-FNTB, C8G, IGLV8-61, AURKC, PBDC1, IGHV5-51, DMAP1, AC002985.3, THSD7B, NTHL1, NAA80, NUBP1, SAT2, SGF29, STYXL1,
CSDE1, ACBD4, CLGN, VPS37D, COG2, ARPC4-TTLL3, CRTAM, VWA3A, ZFP91-CNTF, RASGRP4, CFAP161, INMT-MINDY4, RP1-101G11.2, HPGDS, CES1P1, MYL2, UBE2F, ANAPC15, AQP7P3, GLRX3, POLM, VPS45, PRPF4, NOX3, NMNAT3,
ANGPTL5, TSEN2P1, SLC9A5, CAPN14, ELP3, IFT54, LHPP, FOLR2, CDKN2AIP, AC008074.1, LIPT2, NPY5R, ABHD6, MCF2, ACTR5, ELL3, PQBP1, SCNN1D, THUMPD2, ZNF576, IL2RB, GFAP, PSAP, TFB2M, KRABD1,
INO80E, GCHFR, TNNT2, INTS8, SUPV3L1, MAPRE3, BTBD8, PMVK, ARPC5L, PARN, RAP1A, TIMM44, DNAAF11, TMEM234, GPR34, DAZAP1, AKAP8, MARK2, TRIM63, TOR1AIP1, TMEM63C, EHF, POMGNT1, PLA2G12B, WDR25,
TMEM39B, ABCC8, SAMM50, WDR49, CRACDL, SNCG, DECR1, PRMT1, COPS6, NSL1, CCDC159, LHX9, PIH1D1, CCDC62, E2F6, ADAMTS7P1, ASIP, ALOX15B, PPP1R36, REM1, TRNAU1AP, RNF167, EPHX2, BCCIP, FAM13C,
ERAL1, MIOS, PSEN2, PARP6, MTIF2, DDRGK1, TSNARE1, IFT46, RSL1D1, PYCR2, BST2, ACTN2, DMC1, FAH, FLT3LG, LRRC45, NOC4L, STK32C, UCP1, GRIN2C, GDPD1, CDKN3, ZNF846, IFT74, SLC17A7
